# TBP MEL cell line mm9

Organism: Mus musculus
Source: Enrichr library ENCODE TF ChIP-seq 2015
Set type: target genes near binding peaks of a transcription factor in ChIP experiments
Resource: http://genome.ucsc.edu/ENCODE/downloads.html

Genes (1998):
0610040B10Rik, 1110004F10Rik, 1110038F14Rik, 1110046J04Rik, 1110059G10Rik, 1110065P20Rik, 1500015A07Rik, 1600012H06Rik, 1600023N17Rik, 1600029I14Rik, 1810030O07Rik, 1810044D09Rik, 1810055G02Rik, 2210016L21Rik, 2310009B15Rik, 2310011J03Rik, 2310033P09Rik, 2410002F23Rik, 2610005L07Rik, 2610318N02Rik, 2700049A03Rik, 2810001G20Rik, 2810013P06Rik, 2810021J22Rik, 2810029C07Rik,
2810403D21Rik, 2810408M09RIK, 2810454H06Rik, 2900009J06Rik, 3110045C21Rik, 3110056K07Rik, 4732491K20Rik, 4833420G17Rik, 4921536K21Rik, 4930405A21Rik, 4930412C18Rik, 4930426L09Rik, 4930444M15Rik, 4930455D15Rik, 4930509K18Rik, 4930563E22Rik, 4930579G24Rik, 4930579K19Rik, 4933404O12Rik, 4933408J17Rik, 5430402O13Rik, 5430416N02Rik, 5730405O15Rik, 5730420D15Rik, 6230400D17Rik,
6330418K02Rik, 6330549D23Rik, 6530402F18Rik, 8430429K09Rik, 9330151L19Rik, 9330182O14Rik, 9430038I01Rik, A330069E16Rik, A430035B10Rik, A630066F11Rik, A630072M18Rik, A630089N07Rik, A930015D03Rik, AA465934, AA543186, AA987161, Aaas, Aagab, Aar2, Aars1, AB124611, Abcb10, Abcb8, Abcc1, Abcc5,
Abce1, Abcf1, Abcf3, Abhd5, Acaa2, Acap1, Acap2, Acd, Acot9, Acox3, Acp6, Acsf3, Acsl1, Actg1, Actr10, Actr6, Adck1, Adck2, Adi1, Adipor1, Adprh, Afg1l, Afg2b, Agk, Agpat5,
Ahcy, AI413582, AI462493, AI480653, Aim2, Aimp1, Aimp2, Aip, Akap1, Akap17b, Akap9, Akr7a5, Aldh18a1, Aldh1a1, Alg10, Alg12, Alg13, Alox5ap, Alyref2, Amdhd2, Amigo3, Amn1, Amz2, Anapc10, Anapc16,
Ankfy1, Ankrd16, Ankrd26, Ankrd27, Anln, Anp32e, Anxa11, Anxa7, Ap1m1, Ap3b1, Ap4s1, Ap5m1, Apba3, Apbb3, Apex2, Api5, Aplp2, Apoo, Aptx, Araf, Arf4, Arfgap2, Arfrp1, Arhgap1, Arhgap12,
Arhgap25, Arhgap30, Arhgap45, Arhgap9, Arhgdia, Arhgef33, Arhgef9, Arid5a, Arl14ep, Arl15, Arl16, Arl6ip4, Arl6ip5, Arln, Armc10, Armcx5, Arnt, Arrdc3, Arsk, Asb17os, Asic4, Asns, Asnsd1, Atad1, Atat1,
Atf4, Atf6, Atg14, Atg2b, Atg3, Atg4b, Atg7, Atl2, Atox1, Atp5f1a, Atp5me, Atp5mj, Atp5pd, Atp5po, Atp6ap1, Atp6ap2, Atp6v1f, Atp6v1g1, Atp6v1h, Atp7a, Atp9b, Atrip, Atrx, Atxn10, Atxn3,
Atxn7, Atxn7l1, AU040320, AU041133, Auh, Aurkaip1, Aurkb, AW146154, AW209491, B330016D10Rik, B4galt3, B930059L03Rik, B9d2, Bach1, Bag3, Banf1, Batf, Bax, Bbs2, Bbs9, BC002163, BC018507, BC022687, BC023829, BC028528,
BC037034, BC049762, BC051142, Bcap31, Bcas3, Bcdin3d, Bckdk, Bclaf3, Becn1, Bet1, Bid, Birc3, Bloc1s6, Bnip1, Bola1, Bpi, Brat1, Brd3, Brdt, Brf2, Brk1, Brwd1, Btg2, Bzw1, C030016D13Rik,
C130036L24Rik, C130060C02Rik, C1galt1c1, C2cd2, C330011F03Rik, C530005A16Rik, C920009B18Rik, C920021L13Rik, Ca12, Cacfd1, Cactin, Cacul1, Cage1, Cant1, Carhsp1, Casd1, Catsper2, Cbfa2t3, Cbr1, Cbx6, Cby1, Ccar2, Ccdc107, Ccdc127, Ccdc134,
Ccdc137, Ccdc167, Ccdc174, Ccdc18, Ccdc22, Ccdc32, Ccdc57, Ccdc62, Ccdc71l, Ccdc74a, Ccdc85b, Ccdc88b, Cchcr1, Ccnd2, Ccnf, Ccno, Cct5, Cct6b, Ccz1, Cd164, Cd274, Cd2ap, Cd2bp2, Cd47, Cdc25b,
Cdc40, Cdc42ep2, Cdc42se2, Cdc45, Cdc50a, Cdc5l, Cdca2, Cdca4, Cdca8, Cdh24, Cdk10, Cdk5rap2, Cdkl5, Cdkn1c, Cebpa, Cebpb, Cenpe, Cep120, Cep128, Cep192, Cep20, Cep250, Cfap210, Cfap36, Cfap68,
Cfp, Chac1, Chaf1a, Chaf1b, Champ1, Chchd3, Chchd5, Chd6, Cherp, Chm, Chmp1a, Chmp1b, Chp1, Chrac1, Chrm4, Chst12, Ciao1, Ciao3, Cinp, Cipc, Cks1b, Cks2, Clca4c-ps, Clcn4, Clcn5,
Cldn12, Clhc1, Clic4, Cln8, Clns1a, Clstn3, Cmas, Cmc2, Cnih1, Cnot2, Cnst, Cntrl, Cntrob, Coa4, Coa7, Cog2, Cog5, Colgalt1, Commd1, Commd4, Comtd1, Copg1, Cops5, Cops7b, Cops9,
Coq10b, Coq3, Coq8a, Coq8b, Coro7, Cotl1, Cox10, Cox6b1, Cox6b2, Cox6c, Cox7a2l, Cplane1, Cpne1, Cpsf1, Cr1l, Crebzf, Creg1, Crkl, Crtc2, Csf2rb, Csf2rb2, Csnk1d, Csnk1g3, Cst3, Cst7,
Cstb, Cth, Ctnnb1, Ctnnbl1, Ctnnd1, Ctr9, Ctsc, Cttn, Cwc15, Cwf19l2, Cxxc1, Cyc1, Cyfip1, Cyp4f41-ps, Cyp51, Cyren, Cyth4, D030047H15Rik, D330023K18Rik, D330041H03Rik, D430020J02Rik, Dad1, Dalrd3, Dbp, Dbt,
Dcaf5, Dclre1b, Dcp1a, Dcph1, Dcxr, Ddb2, Ddhd2, Ddit3, Ddx1, Ddx17, Ddx41, Ddx47, Ddx5, Ddx51, Ddx54, Ddx55, Ddx56, Ddx59, Desi2, Dgkq, Dhcr24, Dhrs7, Dhx16, Dhx30, Dhx34,
Dhx38, Dhx58, Dhx9, Diablo, Diaph3, Dipk2a, Dlat, Dleu2, Dmap1, Dna2, Dnaaf19, Dnaaf4, Dnajb12, Dnajc1, Dnajc17, Dnajc18, Dnajc19, Dnph1, Dock2, Dohh, Dpcd, Dph3, Dph5, Dph6, Dpm1,
Dpp3, Dpp7, Drap1, Dsn1, Dtx2, Dubr, Dus2, Dus4l, Dusp11, Dusp14, Dusp18, Dxo, Dync1h1, Dynlrb1, Dynlt1a, Dynlt1b, Dynlt2b, E330013P04Rik, Eaf2, Ecm1, Ecsit, Ect2, Eda, Edc3, Edc4,
Edem2, Eef1akmt1, Eef1akmt2, Eef2k, Eefsec, Egln3, Egr1, Ehd3, Eif1a, Eif1ax, Eif2ak1, Eif2ak2, Eif2ak4, Eif2b1, Eif2b3, Eif2b5, Eif2d, Eif2s1, Eif3d, Eif3i, Eif3l, Eif4a3, Eif5, Elac2, Elp2,
Elp4, Elp6, Emc10, Emc7, Eme1, Eme2, Emilin2, Eml6, Engase, Enkd1, Entpd4, Entpd6, Entr1, Eny2, Epb41l5, Ephx1, Epm2a, Epn2, Ercc4, Ercc6, Erg28, Ergic2, Ergic3, Eri2, Ermap,
Errfi1, Esd, Espl1, Espnl, Ewsr1, Exd1, Exo1, Exo5, Exoc6b, Exoc8, Exog, Exosc1, Exosc4, Exosc5, Exosc6, Exosc7, Exosc8, Exosc9, Faap100, Faap20, Fads1, Fads2, Faf2, Fahd2a, Faim,
Fam111a, Fam120b, Fam161b, Fam171a2, Fam185a, Fam229b, Fam32a, Fam89b, Fam98a, Fanca, Fancb, Fanci, Fastk, Fastkd5, Fbf1, Fbrsl1, Fbxl12os, Fbxl20, Fbxo21, Fbxo22, Fbxo34, Fbxo38, Fbxo4, Fbxo46, Fbxw5,
Fcer1a, Fcf1, Fcgr1, Fcgr2b, Fdx1, Fdxacb1, Ferry3, Fgfbp3, Fignl1, Fis1, Fitm2, Fiz1, Fkbp11, Fkbp14, Fkbp15, Flad1, Flt3l, Flvcr1, Fmo5, Fmr1os, Fn3krp, Focad, Fos, Foxc2, Foxo1,
Foxred1, Foxred2, Fpgs, Fpgt, Fra10ac1, Frg1, Fubp3, Fuca2, Fundc2, Fut8, Fuz, Fxn, G730013B05Rik, Gaa, Gabarap, Gabpb2, Gadd45b, Galk1, Galk2, Galns, Galnt1, Galnt4, Gata3un, Gba1, Gba2,
Gbe1, Gbf1, Gcat, Gcc1, Gcdh, Gch1, Gdf15, Gdpd1, Gemin7, Get1, Gfm1, Gfpt2, Gfus, Ggct, Ggnbp1, Ghdc, Gimap9, Gins1, Gla, Glmn, Glmp, Glo1, Glt8d1, Glul, Glyr1,
Gm10069, Gm10548, Gm10584, Gm10658, Gm10778, Gm14325, Gm14326, Gm14634, Gm15545, Gm15760, Gm15850, Gm16062, Gm16677, Gm17769, Gm1976, Gm2093, Gm2518, Gm38431, Gm4013, Gm4349, Gm4890, Gm4925, Gm6329, Gm6787, Gm6793,
Gm7854, Gm9776, Gm9895, Gmppb, Gnai2, Gnb2, Gng5, Gnpda2, Gnptg, Golga3, Golga5, Gorasp2, Gosr2, Got1, Gpatch11, Gpcpd1, Gphr, Gpn3, Gpr107, Gpr132, Gprasp1, Gprasp3, Gps1, Gpsm3, Gpx4,
Gramd2a, Grcc10, Gripap1, Grn, Grpel1, Gsdma2, Gskip, Gss, Gsta4, Gstcd, Gtf2b, Gtf2f2, Gtf2h3, Gtf2h5, Gtf2i, Gtf3c1, Gtse1, Gsr, Gypc, Gys1, H13, H1f5, H2-Q10, H2-T23, H2-T24,
H2ac18, H2ac19, H2ac21, H2aj, H2bc18, H3c10, H3c11, H3f3a, H3f3b, H4c12, H4c14, H6pd, Hacd3, Hadhb, Haghl, Harbi1, Hars2, Haus5, Haus6, Haus8, Hax1, Hbb-b1, Hbb-b2, Hbp1, Hcfc1r1,
Hdac8, Hddc2, Hddc3, Hdgf, Heatr3, Hdc, Helz, Helz2, Hemk1, Herc2, Herc4, Hes6, Hexim2, Hgh1, Hgsnat, Hif1an, Higd2a, Hint3, Hmg20a, Hmgb1, Hmgn5, Hnrnpa3, Hnrnph1, Hormad2, Hpf1,
Hsd17b12, Hsd17b8, Hspbp1, Hsph1, Htatsf1, Hyal1, Hyi, I830077J02Rik, Iars1, Icam2, Idh3b, Ifi27, Ifi27l2a, Ifi47, Ifitm2, Ifnar2, Ift140, Ift20, Ift38, Ift74, Ift80, Igf2r, Ighmbp2, Ik, Ikbke,
Ikbkg, Il17ra, Il18, Il1r1, Il1rap, Il27ra, Il4i1b, Il5ra, Il6ra, Ilkap, Immp1l, Imp4, Impdh2, Inca1, Ing4, Inhca, Inip, Inpp5e, Insig1, Ints10, Ints11, Ints15, Ints6l, Ipo8, Ipo9,
Ipp, Iqcc, Irak1, Irak1bp1, Ireb2, Irf1, Irf2bp1, Irf2bpl, Irgq, Isg15, Isoc1, Isoc2a, Isy1, Itch, Itgb3bp, Itm2c, Itpripl1, Jagn1, Jak1, Jmjd6, Josd2, Jpx, Junb, Kantr, Kat2a,
Katnal2, Kbtbd3, Kcnk5, Kctd5, Kdm2a, Kdm5b, Kdm5d, Khk, Khnyn, Kif20a, Kif24, Kif2c, Klf3, Klf6, Klhl12, Klhl20, Klhl21, Klhl28, Kptn, Krtcap2, Kti12, Kyat3, Lactb, Lair1, Lamb2,
Lamp2, Lamtor2, Lancl1, Lbr, Leng1, Leng8, Leng9, Letm2, Letmd1, Lhpp, Lims1, Lin37, Lin9, Lipa, Llgl2, Lmbrd1, Lmf1, Lmnb2, Lpin1, Lpxn, Lrch3, Lrrc27, Lrrc45, Lrrc49, Lrrc58,
Lrriq3, Lsm14b, Lsm2, Lsm3, Lsm4, Lsm7, Ltc4s, Ltn1, Luc7l, Ly6k, Ly96, Lypla1, Lyrm2, Lztfl1, M6pr, Mad2l1bp, Mad2l2, Maff, Mafk, Mageb3, Magoh, Malsu1, Man1a, Man2b1, Manba,
Manbal, Manea, Map2k3, Map2k4, Map3k11, Mapk8ip3, Mapkapk3, Marcksl1, Mars1, Marveld1, Mast3, Mastl, Mat2a, Mbip, Mblac1, Mbnl2, Mbtps1, Mccc1, Mcm3, Mcm3ap, Mcm8, Mcrip2, Mcu, Mdc1, Mdm4,
Meaf6, Meak7, Mecr, Med1, Med16, Med18, Med21, Med23, Med24, Med27, Med28, Mef2b, Mettl4, Mettl8, Mff, Mga, Mgat5, Micos10, Micos13, Midn, Mier1, Miip, Mindy3, Mipol1, Mir1938,
Mir1983, Mir3473a, Mir484, Mir503hg, Mir713, Mir718, Mis12, Mitd1, Mix23, Mki67, Mlf2, Mlh3, Mlst8, Mmab, Mms22l, Mmut, Mns1, Mocos, Mok, Mon1a, Morc3, Morn2, Mpi, Mpp7, Mpv17,
Mrm2, Mrpl1, Mrpl10, Mrpl21, Mrpl24, Mrpl27, Mrpl28, Mrpl3, Mrpl34, Mrpl49, Mrpl54, Mrpl58, Mrpl9, Mrps10, Mrps16, Mrps17, Mrps18a, Mrps2, Mrps22, Mrps34, Mrps5, Mtch1, Mtcp1, Mterf4, Mtfr2,
Mtg2, Mthfr, Mtif2, Mtmr2, Mtmr6, Mtrr, Mtss1, Mturn, Mtx3, Mvb12b, Mxi1, Myb, Myg1, Myh10, Myl12b, Myl6, Mylip, Myo1g, Mysm1, N4bp2l2, Naa38, Nabp1, Naca, Nadsyn1, Nagpa,
Naip2, Nasp, Nat10, Nat9, Naxd, Ncaph, Ncbp1, Ncf1, Ncf4, Nckap1l, Nckipsd, Ncoa4, Ndc1, Ndc80, Ndrg1, Ndrg2, Ndst2, Ndufa1, Ndufa10, Ndufa2, Ndufa3, Ndufa9, Ndufab1, Ndufaf3, Ndufaf8,
Ndufb2, Ndufb3, Ndufc1, Ndufs5, Ndufs6, Necap1, Necap2, Nek1, Nek2, Nelfb, Nelfe, Nemp2, Neu1, Neu3, Neurl3, Nfs1, Nfx1, Nfya, Ngly1, Ngrn, Nifk, Nin, Nipsnap3b, Nisch, Nit1,
Nlgn2, Nlrp10, Nme6, Nme7, Nmnat1, Nnt, Noazfp, Noc4l, Nol11, Nol8, Npcd, Npm3, Cnp, Nprl2, Nprl3, Tec, Nrde2, Nrip1, Nsdhl, Nsfl1c, Nsrp1, Nt5c, Nt5c3, Nt5m, Ntaq1,
Ntmt1, Ntpcr, Nubp2, Nubpl, Nucb1, Nudc, Nudcd2, Nudt1, Nudt13, Nudt5, Nudt8, Nuf2, Nufip1, Nup107, Nup155, Nup43, Nup62, Nupr1, Nxt2, Oas1c, Ociad1, Odf2l, Oip5os1, Opa3, Id3,
Orc3, Ormdl1, Osbpl11, Osbpl7, Osgep, Osgepl1, Otud6b, Otud7b, Oxnad1, P2ry4, Pabpc1, Pafah1b3, Paics, Palb2, Pank1, Papolg, Paqr8, Pard6a, Park7, Parm1, Parp10, Parp11, Pax9, Pbdc1, Pbk,
Pcca, Pcgf1, Pcid2, Pcif1, Pclaf, Pcnt, Pcnx4, Pcsk9, Pdcd11, Pdcd2l, Pdcd6, Pdcd7, Pdcl3, Pdf, Pdhb, Pdia2, Pdia4, Pdia6, Pdk3, Pdlim7, Pdrg1, Pdss2, Pdxk-ps, Pdzd11, Pepd,
Pet100, Pex11b, Pex14, Pex19, Pex7, Pf4, Pfdn2, Pgam5, Pgap3, Pigf, Pgghg, Pgm1, Pgm3, Pgpep1, Pgrmc1, Pgs1, Phb1, Pheta2, Phldb3, Phpt1, Piga, Pigbos1, Pigh, Pigk, Pigo,
Pigt, Pik3ip1, Pim2, Pin1, Pisd, Pisd-ps1, Pisd-ps2, Pitrm1, Pkd1l3, Pklr, Pak1, Pla2g15, Pla2g1b, Plaa, Platr4, Plau, Plekha4, Plekhb2, Plekho2, Plgrkt, Plk1, Plod1, Plod3, Pls3, Plscr3,
Pmpca, Pms1, Pnpla8, Pnpt1, Pofut1, Poglut2, Pola1, Pold2, Pole4, Poll, Poln, Polr1c, Polr1h, Polr2d, Polr2i, Polr2k, Polr3a, Polr3b, Polr3c, Polr3f, Polr3gl, Pop4, Pot1a, Ppcdc, Ppie,
Ppih, Ppil1, Ppil3, Ppp1r12b, Ppp1r14a, Ppp1r18, Ppp1r1b, Ppp2r2a, Ppp4r1l-ps, Ppp4r3a, Ppp4r3b, Ppt1, Pqbp1, Prc1, Prdx1, Preb, Prelid2, Prim1, Prkag2, Prkca, Pkd1, Prkn, Prkrip1, Prnp, Prorsd1,
Prpf38b, Prpf4, Prpf6, Prps1l3, Prr14l, Prrc2c, Prss41, Psenen, Psma1, Psma2, Psma6, Psmb4, Psmb6, Psmb7, Psmc4, Psmd2, Psmd5, Psmd8, Psmd9, Psme2, Psme3, Psme3ip1, Pspc1, Tep1, Pgf,
Ptgr2, Ptpn13, Ptpn18, Ptpn9, Ptpra, Ptprcap, Ptrhd1, Puf60, Pum1, Pus1, Pus3, Pusl1, Pwwp3b, Qtgal, Qtrt2, Rab10, Rab11fip4os1, Rab23, Rab2b, Rab33b, Rab5a, Rab8a, Rabif, Rabl3, Rad50,
Rad51c, Rad9a, Rad9b, Radx, Ralb, Ralgapa1, Ranbp10, Ranbp6, Rars2, Rassf5, Raver1, Rbl1, Rbm12, Rbm12b2, Rbm19, Rbm22, Rbm3, Rbm34, Rbm41, Rbm5, Rbm8a, Rbsn, Rbx1, Rc3h1, Rce1,
Recql4, Recql5, Reep4, Rela, Renbp, Retsat, Rex1bd, Rexo5, Rfng, Rfwd3, Rgcc, Rgs14, Rgs18, Rgs19, Rhag, Rhbdd1, Rhebl1, Rhov, Ring1, Rint1, Riok2, Ripk3, Rmdn1, Rmdn3, Rmnd5b,
Rnaseh1, Rnaseh2c, Rnd1, Rnf103, Rnf169, Rnf181, Rnf187, Rnf216, Rnf25, Rnft1, Rnu12, Rom1, Romo1, Rp2, Rpa3, Rpap3, Rpl14, Rpl18a, Rpl19, Rpl35a, Rpl36, Rpl4, Rpl7, Rplp2, Rpp38,
Rpph1, Rprl3, Rps13, Rps15, Rps18, Rps8, Rps9, Rpusd2, Rpusd4, Rrm1, Rrm2, Rrp36, Rsbn1, Rsl24d1, Rsph3a, Rsrc1, Rsrc2, Rsu1, Rtel1, Rtkn2, Rubcn, Rubcnl, Runx3, Ruvbl1, S100a4,
Sac3d1, Samhd1, Samm50, Sar1b, Sarnp, Sars2, Sbno2, Scap, Scarna2, Sccpdh, Scfd1, Scpep1, Sdad1, Sdc1, Sdccag8, Sdha, Sdhaf1, Sdhc, Sec13, Sec22a, Sec22b, Sec23b, Sec24c, Sec31a, Secisbp2,
Sel1l, Selenbp1, Selenok, Selenom, Selenos, Selenow, Sema3g, Senp3, Senp5, Sephs2, Sepsecs, Serinc1, Sertad2, Setdb2, Sf3b1, Sf3b2, Sfxn5, Sgo1, Sgpp1, Sh3bgrl, Shfl, Shkbp1, Shmt1, Shoc2, SIGLEC5,
Sin3b, Sir2l1, Sirt1, Sirt4, Sirt7, Slc10a3, Slc12a7, Slc1a5, Slc22a4, Slc25a10, Slc25a12, Slc25a14, Slc25a19, Slc25a21, Slc25a33, Slc25a53, Slc29a3, Slc2a3, Slc2a8, Slc30a1, Slc30a10, Slc30a5, Slc30a6, Slc35a1, Slc35a2,
Slc35f6, Slc38a2, Slc39a1, Slc39a13, Slc39a7, Slc4a11, Slc51a, Slc52a2, Slc61a1, Slc66a1, Slc66a2, Slc67a1, Slc67a2, Slc68a2, Slc6a8, Slc72a1, Slc75a1, Slc7a6os, Slc7a8, Slc9a8, Slu7, Smad6, Smad7, Smarca2, Smarcb1,
Smarcd2, Smchd1, Smim11, Smim12, Smim20, Smo, Smpd4, Smtn, Smug1, Smyd3, Smyd5, Snap23, Snapc3, Snapin, Snhg16, Snhg20, Snhg26, Snhg5, Snhg9, Snora64, Snord42b, Snord43, Snrnp27, Snrpb2, Snx12,
Snx17, Snx20, Snx33, Soat2, Sod1, Sp140, Spag4, Spag5, Spata1, Spata33, Spdl1, Spdya, Sphk2, Spon2, Sppl2a, Spring1, Spryd4, Spryd7, Spta1, Sqstm1, Srek1ip1, Srgap3, Srr, Srsf11, Ss18l2,
Ssh2, Ssr2, Ssrp1, Stambp, Stard4, Stard5, Stat3, Steap3, Stk11ip, Stk35, Stk35os1, Stmn1, Stoml1, Strap, Strip2, Stx1a, Sugp1, Sumf2, Sumo3, Susd1, Suv39h2, Swt1, Taf1, Taf12, Taf2,
Taf5, Tagln2, Tamalin, Tango2, Taok2, Tap1, Tapbp, Tbc1d10c, Tbc1d15, Tbc1d16, Tbca, Tbcb, Tbpl1, Tceal8, Tceal9, Tceanc2, Tcf12, Tcta, Tctn3, Tdrd9, Tecpr2, Tefm, Polk, Terc, Tesk1,
Tesk2, Tex10, Tfb1m, Tfe3, Tfpt, Tfrc, Tgds, Tgfbrap1, Tgoln1, Thap2, Thap7, Them4, Themis2, Thoc5, Thop1, Ticrr, Timm17a, Timm17b, Timm22, Timm29, Tiparp, Tiprl, Tjap1, Tlr9, Tm2d2,
Tmbim1, Tmco4, Tmco6, Tmed1, Tmem101, Tmem107, Tmem128, Tmem134, Tmem158, Tmem161a, Tmem170, Tmem179b, Tmem18, Tmem192, Tmem209, Tmem218, Tmem230, Tmem234, Tmem237, Tmem242, Tmem256, Tmem41b, Tmem60, Tmem70, Tmem86a,
Tmem87b, Tmem9, Tmt1a, Tnf, Tnfaip2, Tnfaip8l1, Tnfrsf12a, Tnfrsf13c, Tnfrsf23, Tnpo2, Tnpo3, Tob1, Toe1, Tomm34, Tomm7, Tonsl, Top1, Tor1b, Tpmt, Tpst2, Tpt1, Traf2, Trafd1, Trap1, Trappc2,
Trappc4, Trim16, Trim25, Trim41, Trim58, Trim8, Triobp, Trip13, Trip4, Trmt10b, Trmt10c, Trmt2b, Trmt5, Trmt61a, Trmu, Trnau1ap, Trnp1, Trnt1, Troap, Trp53, Trp53cor1, Trpc4ap, Trpv2, Tsacc, Tsen2,
Tsen54, Tspan14, Tspan3, Tspan31, Tspan8, Tspyl1, Tspyl3, Tsr1, Ttc1, Ttc27, Ttc28, Ttc38, Ttc4, Ttc5, Ttpal, Tuba1c, Tubb2b, Tubb3, Tubb4b, Tube1, Tuft1, Tusc3, Tut7, Tvp23b, Txnrd2,
Tyk2, U2af1l4, U2surp, Uap1l1, Uba3, Ubap1, Ubash3a, Ube2e1, Ube2h, Ube2v2, Uba52, Ubiad1, Ubox5, Ubr1, Ubr4, Ubr7, Ubxn6, Uhmk1, Ulk1, Umad1, Unc45a, Unk, Upf3a, Upf3b, Uqcc2,
Uqcc5, Uqcr10, Uqcrc1, Urod, Usp19, Usp21, Usp30, Usp8, Uspl1, Uvssa, Uxt, Vash2, Vcf2, Vegfa, Vgf, Vgll4, Vim, Vmac, Vmn2r29, Vopp1, Vps11, Vps13b, Vps16, Vps37c, Vps41,
Vps4a, Vps50, Vps51, Vps53, Wars1, Washc1, Washc2, Washc3, Wbp1, Wdhd1, Wdpcp, Wdr18, Wdr20, Wdr24, Wdr25, Wdr27, Wdr35, Wdr38, Wdr55, Wdr59, Wdr5b, Wdr7, Wdr74, Wdr81, Wdr90,
Wdr91, Wee1, Wsb1, Xbp1, Xlr3a, Xpa, Xpo5, Xrcc4, Xrcc5, Xrn1, Yars2, Yif1a, Yipf1, Yipf3, Yju2, Yrdc, Ythdc1, Ythdc2, Ythdf2, Ywhae, Zbtb17, Zbtb21, Zbtb25, Zbtb26, Zbtb33,
Zbtb48, Zc3h12a, Zc3h3, Zc3hav1, Zc3hc1, Zdhhc20, Zdhhc3, Zdhhc4, Zdhhc6, Zeb2, Zfp101, Zfp113, Zfp119a, Zfp120, Zfp128, Zfp13, Zfp157, Zfp213, Zfp219, Zfp229, Zfp260, Pex1, Zfp266, Zfp267, Zfp275, Zfp280c,
Zfp329, Zfp335, Zfp367, Zfp369, Zfp386, Zfp397, Zfp40, Zfp410, Zfp426, Zfp438, Zfp445, Zfp456, Zfp507, Zfp51, Zfp512, Zfp54, Zfp560, Zfp593, Zfp595, Zfp599, Zfp62, Zfp622, Zfp644, Zfp661, Zfp68,
Zfp688, Zfp692, Zfp7, Zfp707, Zfp712, Zfp715, Zfp729a, Zfp747, Zfp747l1, Zfp759, Zfp760, Zfp763, Zfp764, Zfp780b, Zfp81, Zfp84, Zfp866, Zfp869, Zfp873, Zfp874b, Zfp932, Zfp935, Zfp94, Zfp953, Zfp954,
Zfp956, Zfp958, Zfp961, Zfp971, Zfp994, Zfta, Zfyve19, Zkscan14, Zkscan3, Zkscan8, Zmiz1, Zmym1, Zmym2, Zng1, Znhit2, Znrd2, Zranb2, Zscan12, Zscan22, Zscan29, Zswim3, Zxdc
